Organism: Macaca mulatta
Source: Gene Ontology annotations
Aspect: cellular component
Evidence codes: IBA biological aspect of ancestor; IEA electronic annotation

Genes annotated directly (2):
- AMT (aminomethyltransferase): part of, IEA
- GCSH: part of, IEA; IBA

GO term: glycine cleavage complex
A protein complex that catalyzes the reversible oxidation of glycine. In E. coli, it has four components: dihydrolipoamide dehydrogenase, glycine dehydrogenase (decarboxylating), lipoyl-GcvH-protein and aminomethyltransferase, also known as L, P, H, and T.
Identifier: GO:0005960
Synonyms: glycine cleavage system; glycine decarboxylase complex; glycine dehydrogenase (decarboxylating) complex; glycine synthase complex
Parent terms: is a oxidoreductase complex; is a transferase complex
